Organism: Homo sapiens
Source: miEAA, NPInter mature

microRNAs (59):
hsa-miR-1244 hsa-miR-126-3p hsa-miR-1321 hsa-miR-145-3p hsa-miR-146a-3p hsa-miR-148a-3p hsa-miR-148b-3p hsa-miR-152-3p hsa-miR-155-3p hsa-miR-15a-3p hsa-miR-15b-3p hsa-miR-16-1-3p hsa-miR-181a-2-3p hsa-miR-181a-3p hsa-miR-181b-5p hsa-miR-181c-3p hsa-miR-181d-5p hsa-miR-187-3p hsa-miR-195-3p hsa-miR-198 hsa-miR-199a-3p hsa-miR-199b-3p hsa-miR-2110 hsa-miR-2114-3p hsa-miR-30b-3p
hsa-miR-30c-1-3p hsa-miR-3119 hsa-miR-3125 hsa-miR-3130-3p hsa-miR-3160-3p hsa-miR-3187-3p hsa-miR-339-3p hsa-miR-340-3p hsa-miR-384 hsa-miR-424-3p hsa-miR-4262 hsa-miR-4269 hsa-miR-4326 hsa-miR-497-3p hsa-miR-500a-3p hsa-miR-501-3p hsa-miR-509-3-5p hsa-miR-509-3p hsa-miR-512-3p hsa-miR-517-5p hsa-miR-5195-3p hsa-miR-520a-3p hsa-miR-525-3p hsa-miR-545-3p hsa-miR-548g-3p
hsa-miR-548l hsa-miR-567 hsa-miR-588 hsa-miR-625-3p hsa-miR-641 hsa-miR-6838-5p hsa-miR-876-3p hsa-miR-892b hsa-miR-944

microRNA set: PODXL
